Organism: Homo sapiens
Source: miEAA, miRPathDB GO Biological process mature

microRNAs (1):
- hsa-miR-138-5p

microRNA set: negative regulation of activated T cell proliferation
